body
Homo sapiens, Harmonizome dataset GeneRIF Biological Term Annotations

Set type: biological term
Association: gene-biological term associations from literature-supported statements describing functions of genes
Measurement: association by literature curation

Genes (654):
PCSK1, IGFBP1, AGER, TOMM40, PTGS2, HOXB13, MAPK14, TRPM2, IRS4, PQBP1, PNPLA3, MAOA, FGF23, TF, KISS1, ANG, HSPG2, CGB5, THBS1, RETN, HSD17B12, AQP4, TRPV5, MTHFR, INTS4,
FFAR1, ENPP1, VPS36, NSF, HMGA1, NRXN3, EDN1, VPS35, ABCG5, SELL, LIPE, NLRP3, IRX3, BMP4, CYP1A1, TNF, ZIC3, MTNR1B, ECM1, SOST, CD3D, TRPV1, HGS, CYP1B1, HNRNPA2B1,
ADRA2A, SIRT1, STAMBP, IL1A, AQP1, SNCAIP, ABCB1, CHMP2B, HNF1B, FN1, ALDH2, CYP17A1, AVPR1A, LPL, FABP9, NPR3, WT1, TRIM5, BRK1, SMN2, APOC3, MIR325, TLR4, VEGFA, TREX1,
SOD1, GLI3, LMNA, IGFBP2, OPRM1, IHH, NEUROG3, NEAT1, HSP90AA1, MYO5A, RUNX1, SMN1, NFKB1, PLEKHA7, SHBG, LRP1B, INSIG2, ERBB2, ATP2B3, VWF, LEP, GAD2, ZNF804A, GAPDH, ATRX,
CFTR, SUMO1, ABCG8, ABCG2, CLASP2, CYP4F2, RAB27A, SORBS1, KISS1R, FHL1, KRT18, TAS2R38, CLOCK, EPB41L3, MME, CDKAL1, APOC1, NOTCH4, INSL3, LEPR, PSEN2, LIPA, CRP, RPAIN, GSK3B,
CTNNBL1, FTO, CNR1, CLU, RTN2, EXOG, HNRNPA1, FAS, EPM2A, VAMP7, CCL2, NUCB2, FAP, CAPN10, BCL11A, NOCT, NPY2R, DPYSL2, SPP1, DBH, BRAF, RAB8A, CAMK2G, SLC46A1, TGFB2,
TMEM18, TBK1, BBS12, RNLS, GAMT, WRN, VHL, RYR1, DLK1, PTPN1, GH2, MMP14, BMP2, SYTL4, CARTPT, MLH1, MC3R, CDK4, MMP1, OCA2, LRP5, IL1B, ANKRD2, PMCH, SP140,
IGF1, FFAR3, AGRP, RTN3, NDEL1, QPCTL, SERPINA12, SCD, DDX3X, SFRP5, NPY, BRCA2, IL6, ELK1, IDE, LCT, CYP21A2, MAP1LC3A, VAMP3, HLA-DRB3, ASPM, UTS2, GABRA2, TGFB1, CEACAM5,
S100A7, CHMP3, CNTF, OFD1, FOXA2, FABP4, BDNF, SIAH1, FAAH, MIR126, CKM, BSCL2, SLC5A6, LPIN1, MIR146A, JAK1, KLK3, NR1D2, AHI1, VDR, SLC6A4, TTC8, ALB, NR1H3, ABCD1,
PKLR, KRT9, PRKCZ, GGT1, MTOR, TAP1, SLC6A3, NR5A1, MIR129-1, CCN2, ATP13A2, NPC2, NTRK2, ITGA5, MSTN, SHOX, TNFRSF11B, SP110, TNFSF11, CYP11B2, S100A1, PIK3CA, MGMT, IL6R, LAMP2,
NPPB, PTGES2, GHRHR, P2RY12, APBA2, CHRM1, SPARC, SLC40A1, DYNLT1, LAMA5, CYP2D6, PIK3CB, LIPC, MYOT, PPARGC1A, ADAM23, NR4A2, FLG, S100A9, CDKN2A, HMOX1, CYP2C9, STXBP1, BNIP3, NR1H4,
TTR, HLA-B, COIL, DRD4, IL10, AMH, NEDD9, CYP2C19, PLIN1, LRP4, MTCH2, FMR1, CCKAR, HR, TOP2A, SCN9A, NAMPT, ABCA3, NBEA, SLC22A4, SNCG, TFIP11, AKT1, FAM241A, ALMS1,
RARRES2, PGF, ITLN1, APLN, UCP3, ACTN3, RPH3A, IL5RA, PML, NOX5, MMP3, HMOX2, AZGP1, HJV, SNX3, TRIB2, CCL28, DACH1, AGO2, PIK3R1, AGT, TDP2, SH2B1, KRT8, ACAT1,
SFRP4, CYGB, SLC2A4, TRPV4, PLA2G7, H3-4, DCP1A, WWP2, IGF2BP2, ANGPTL4, MTRR, INS, AGPAT2, BBS10, FCGRT, PSME3, NR3C1P1, APP, ADIPOQ, IFNG, HTR6, BGLAP, TLR6, DNMT1, ADRA2B,
PDPN, STAT3, APOE, VPS25, LCN2, CNR2, HAP1, TSC1, SMAD1, UBB, SLC2A9, TUB, H2AX, MCHR1, CHRNA5, SDHC, ADIPOR1, GABARAPL2, ATM, VCP, FABP2, NRAS, MAOB, TSG101, OXCT1,
CHRNA4, APOA5, MYOC, TNC, SLC18A2, TPSAB1, PLTP, THADA, MECP2, LEPQTL1, TNFRSF1B, LGR4, ERCC2, CNN1, ACAN, MFN2, FGF21, AVP, TGM1, CHRNA6, ARNT2, CYP19A1, DDX6, RPL21P7, ACKR2,
CDX2, CD36, UCP2, TFRC, THAP1, MSX2, GGT2P, GREM1, SDHB, PDE8B, RHOA, LPAR6, PDP1, NCAM1, IL20, SELE, DEFB103B, PPARG, PRDX1, LRSAM1, EGFR, SNRPN, PGM1, AURKA, S100A8,
FMO3, OXT, POMC, APBA1, GDF15, TUBA1B, F7, MSX1, FBP1, C9orf72, HTT, CD38, LIPH, TLR2, SNCB, PNPLA2, NRG3, PIAS4, MUC5AC, KL, GBE1, ALAD, TBC1D22A, DDX20, TSC2,
CCR2, PRF1, GNAS, ADCY10, PTEN, PPARD, LIN28B, SRD5A1, SNCA, ANKH, KCNH2, CXCL10, MEG3, DNM1, MAP2K3, HCRT, FABP1, TRIM9, IGF2, TARBP2, BCHE, CDSN, GHSR, NOS3, GHRL,
CD44, CD47, KIF23, DAXX, ESR1, PTK7, GC, ACE, FXN, CORIN, FDFT1, PRKN, IL18, MUC16, BDH1, VSNL1, UCP1, GNE, LILRB1, ADD1, IGFBP3, S100B, BDH2, F2R, GBA2,
GABARAP, SNRPD1, CXCL8, GCG, GPT, ARL6, GBA1, FOXP3, PRKCB, TEK, ATP2A2, GH1, STAM, HTR1B, HHEX, CGB3, COMT, GSN, THPO, ACSL5, NGB, ITGB1, LRP1, SP100, TIMP3,
ARF6, QKI, SERPINE1, HLA-G, GHR, TRPV6, ADH1B, F2, CHRNA3, ICAM1, MYLIP, TAGLN, HAMP, PKP2, PLA2G2D, DRD2, IRS1, PRDM16, TRIM21, ADRB1, PRKCD, OPRK1, AHSG, PCSK9, CHRNA7,
TRIM22, SIAH2, TOR1A, ITIH5, MC4R, GLP1R, ACKR1, FOS, SLCO1B1, FNDC5, MMP9, F2RL1, NUDT3, NPC1L1, KIZ, TIMP2, TCF7L2, SLC25A4, SPINK1, EDC3, THRA, MIR129-2, CXCR4, BRCA1, NOD2,
CHI3L1, ENDOG, KDR, MPO, HGF, NPPA, RNASE7, AVPR2, EDC4, NR3C1, SERPINF1, DGAT1, ATXN3, NDRG1, TNPO1, DDX4, RGS9, ANXA1, HRH1, NANOS1, DBN1, GIPR, NHLRC1, LRRK2, GSTK1,
TH, COL1A1, LYPD3, CHRNB4, TPPP, TP53, GNB3, HOOK2, SNF8, ADRB3, GJA1, APOA2, TSPYL2, PTH, IRS2, CC2D2A, CST3, PUM2, VKORC1, HSD11B1, SIM1, LORICRIN, GATA3, FGF19, ADRB2,
PON1, PYY, NNT, HLA-DRB1, ODAD2, HTR2A, AR, RBP4, DCD, IL1RN, HFE, FFAR4, PGR, NACC1, APOB, NPPC, LDLR, MRAP2, EIF2AK4, FUS, CES1, ANKRD1, IST1, WRAP53, IL15RA,
TARDBP, MAPT, ATF6, NUB1
